Solute carrier family 15 member 1 (SLC15A1)
Therapeutic Target Database, literature-reported target

Gene: SLC15A1
Synonyms: PEPT1; Oligopeptide transporter, small intestine isoform; Intestinal H(+)/peptide cotransporter
Class: Proton-dependent oligopeptide transporter
Function: May constitute a major route for the absorption of protein digestion end-products. Proton-coupled intake of oligopeptides of 2 to 4 amino acids with a preference for dipeptides.

Drugs by highest clinical status
Investigative: 4-AMBA (inhibitor); Lys[Z(NO2)]-Pro (inhibitor); [14C]GlySar (modulator); [11C]GlySar (modulator); [3H]GlySar (modulator)
